Organism: Caenorhabditis elegans
Source: WormEnrichr library GO Biological Process 2018
Set type: genes annotated to a Gene Ontology biological process

Genes (11):
ceh-22, ceh-51, eff-1, glp-1, oma-1, pha-2, pop-1, tbx-2, tbx-35, ubc-9, wrm-1

Gene list: pharyngeal muscle development (GO:0043282)
